Organism: Homo sapiens
Source: ChEA3 tissue library, ovary
Content: genes co-expressed with the factor in samples of this tissue

Co-expressed genes (300):
ZCCHC12, LHX9, IGHV1-14, SPRR2F, SCTR, NPY1R, GABRG1, MIOXP1, PPM1K, SLC20A1P2, OVGP1, ALDH1A2, EPCIP, IGHV3-19, BNC1, TLL1, SYT10, PDE8B, CALB2, TMSB4XP6, AMY1B, PTPRQ, MBNL3, C6orf15, AKIRIN1P1,
SSTR4, ITLN2, MNDA, SBSPON, SNRPGP10, RP11-388E23.4, MTRNR2L6, DOCK11, AMY1A, LGALS8, PCARE, TACC1, MTRNR2L11, LONRF2, FUCA1P1, REEP1, NDNF, KDR, TNXB, ARHGAP18, CPED1, ITLN1, CRLS1, KCNA4, SCGB2A1,
RP11-810K23.7, PPP1R2P2, SERTM1, PKHD1L1, TXNIP, RYR2, CLDN15, LSM1P1, RP1-27C22.1, ANO1, SESN3, OR6M3P, MEDAG, RP11-379F4.1, OGN, RP11-90D4.4, AADACL2, FRAS1, PEG3, CYBRD1, MTRNR2L8, ABCA8, AC078899.4, CADPS2, PCDH17,
RP11-301M17.2, C7, SLC39A8, PDGFRA, RP11-56H16.1, ARAP2, DOCK5, SLC30A4, ATOSA, TMEM26, GATA4, PNRC1, LIFR, MTRNR2L1, PLCE1, PDGFD, PDE7B, PWWP3B, CPE, NELL2, KCNT2, AKAP11, SIGLEC11, NDUFB4P6, MTRNR2L4,
CLK1, RERG, RP11-96K14.1, SYT4, LAMA4, TFF3, RP11-12K11.1, SORL1, CDC14A, PRSS33, UPK3B, DDX17, SLC25A27, BICDL1, DMD, POLR2M, RAB11FIP2, CES5AP1, GALNT9, UBXN10, USP53, TRIM67, BLTP3A, RIMKLBP2, HIPK3,
ZBTB20, CLEC4M, PLSCR4, RP11-301A5.2, DDI1, HSPA12A, C2orf69P1, PLXDC2, VPS13C, TBC1D2B, PCDH9, SVEP1, LRRN4, RALGAPA1, ADCYAP1, ZNF641, IFI16, RICTOR, MTRNR2L10, SNX1, PLA2R1, TNKS, DIXDC1, GADL1, KCTD8,
IL16, ALPG, SCARB2, BEND7P1, MTUS1, SELENOP, IL1R1, PITPNC1, ANXA8, PTPN4, ARHGAP44, ATRNL1, ILDR2, ARRDC4, FAM13C, TMEM252, FER, AKAP9, MON2, PJA2, HAS1, CREBRF, CNGB3, ANKRD36BP1, SMPD3,
MTURN, CORO2B, AC104058.1, FRMD4B, ATP8A1, BLTP1, RP5-1050K3.3, CRYBG3, RP11-311B14.1, ATM, AP000857.2, MTCO2P19, NPY5R, CD302, ZNF518A, TACC1P1, VSTM4, RPL12P24, RTN1, KLHDC8A, KANSL1L, GIPC2, PTP4A1P1, RP11-885L14.1, TMT1A,
HBB, PIP, AQP9, ECEL1P1, ATF7IP, AP000769.1, FAM153B, NRIP1, PDCD4, AC003989.3, PTGDR, BDH2, CTD-2193P3.1, MTND5P26, ZNF33B, C4A, CNTN1, ZNF33A, C1QTNF7, CTC-260E6.9, ITPR2, BICRAL, ZNF117, ECM2, SSTR3,
RP11-311H10.7, RIC3, TTC3, PODXL, TMED10, KAT2B, ZNF655, RGS5, MTRNR2L12, SLC4A4, SEMA5A, EPB42, SOCS5, RTP3, MACF1, CALCOCO1, SNX13, HECTD2, RP11-925D8.3, ZFPM2, RAB27B, PARD3B, PPP4R2, ZBTB41, LATS1,
PDE5A, DOP1A, REPS2, LDHAL6EP, WDFY3, RP11-287J9.1, RP11-358D17.1, CFI, CALCRL, ITM2B, LAMA2, GXYLT2, AC004022.7, ZNF354B, NUDT19P5, OMA1, NEK7, ZNF292, NFIA, PALS2, HOXD9, RBM43, EMB, PEX5L, PLEKHG1,
MRPS36P4, MAGI1, RNF217, IGKV2OR22-3, PPP1R12B, CHD9, AC007283.4, PRXL2A, ZNF516, DENND4A, HBA2, AOX1, ZBTB44, STK31, RPS29P2, DPH6, TMEM151A, MORC3, MAN1A1, MYSM1, BNC2, CACNB2, CTXN3, TMEM87B, RPL7P29

Transcription factor: PGR (progesterone receptor)
